Organism: Homo sapiens
Source: Enrichr library PFOCR Pathways 2023
Set type: genes read from a pathway figure of a published paper
Resource: https://pfocr.wikipathways.org/

Genes (10):
BAD, BAX, CYCS, EGF, EGFR, KDR, MTOR, TNF, VEGFA, XIAP

Gene list: PMC7327974 F3
Study: PMC7327974
